Organism: Homo sapiens
Source: miEAA, miRTarBase mature

microRNAs (2):
hsa-miR-106b-5p hsa-miR-421

microRNA set: RHOBTB2
